GO term: U2 snRNP
Species: Dictyostelium discoideum
Database: Gene Ontology annotations
Description: A ribonucleoprotein complex that contains small nuclear RNA U2, a heptameric ring of Sm proteins, as well as several proteins that are unique to the U2 snRNP, most of which remain associated with the U2 snRNA both while the U2 snRNP is free or assembled into a series of spliceosomal complexes.
Identifier: GO:0005686
Synonyms: snRNP U2
Parent terms: is a spliceosomal snRNP complex
Aspect: cellular component
Evidence codes: IBA biological aspect of ancestor; IEA electronic annotation; ISS sequence or structural similarity

Genes annotated directly (1):
- snrpE (small nuclear ribonucleoprotein E): part of, IBA; IEA

Genes annotated directly: part of, IBA (14):
- DDB_G0270344 (hypothetical protein)
- DDB_G0289547 (RNA recognition motif-containing protein RRM)
- DDB_G0294559 (RNA recognition motif-containing protein RRM)
- sf3a1 (SWAP/Surp domain-containing protein)
- sf3a3 (C2H2-type zinc finger-containing protein)
- sf3b2 (PSP proline-rich domain-containing protein)
- sf3b3 (CPSF domain-containing protein)
- sf3b4 (RNA recognition motif-containing protein RRM)
- snrpA1 (U2 small nuclear ribonucleoprotein A')
- snrpb (LSM domain-containing protein)
- snrpD1 (LSM domain-containing protein)
- snrpD2 (LSM domain-containing protein)
- snrpD3 (LSM domain-containing protein)
- snrpG (LSM domain-containing protein)

Genes annotated directly: part of, ISS; IBA (4):
phf5a, sf3a2, sf3b1, sf3b5
